# cristae formation

Organism: Candida parapsilosis CDC317
Source: Gene Ontology annotations
Aspect: biological process
Evidence codes: IEA electronic annotation

The assembly of cristae, the inwards folds of the inner mitochondrial membrane.

Genes annotated directly (2):
- CPAR2_701740 (uncharacterized protein): acts upstream of or within, IEA
- CPAR2_804530 (uncharacterized protein): acts upstream of or within, IEA

Identifier: GO:0042407
Parent terms: is a inner mitochondrial membrane organization
